# GO0017053 transcriptional repressor complex

Organism: Mus musculus
Source: miEAA, miRWalk GO mature

microRNAs (30):
- mmu-let-7b-5p
- mmu-mir-10a
- mmu-miR-10a-5p
- mmu-miR-122-5p
- mmu-miR-133a-3p
- mmu-miR-136-5p
- mmu-miR-140-5p
- mmu-miR-149-5p
- mmu-miR-15a-5p
- mmu-miR-16-5p
- mmu-miR-17-5p
- mmu-miR-181a-5p
- mmu-miR-19b-3p
- mmu-miR-1a-3p
- mmu-miR-206-3p
- mmu-miR-223-3p
- mmu-miR-26a-5p
- mmu-miR-297a-5p
- mmu-miR-29b-3p
- mmu-miR-301b-3p
- mmu-miR-30e-5p
- mmu-miR-324-3p
- mmu-miR-340-5p
- mmu-miR-34b-5p
- mmu-miR-362-5p
- mmu-miR-470-5p
- mmu-miR-541-5p
- mmu-miR-758-3p
- mmu-miR-7b-5p
- mmu-miR-9-5p
